Organism: Caenorhabditis elegans
Source: WormEnrichr library Coexpression Predicted GO Biological Process 2018
Set type: genes predicted for the term from their co-expression with genes already linked to it

Genes (200):
unc-104, eat-4, sad-1, glc-4, flp-9, vhp-1, ceh-18, daf-4, frm-3, egl-21, bug-1, gcy-22, twk-7, mgl-2, amt-3, F10E7.9, tyra-3, unc-80, exc-7, gpa-3, snf-11, grk-2, tmc-1, dlk-1, hda-4,
mgl-3, flp-3, ccch-1, unc-2, syx-2, ogt-1, klu-1, mrp-2, feh-1, ser-3, rga-6, npr-3, gar-2, lin-2, unc-7, exc-5, cal-4, tag-180, unc-18, unc-10, cha-1, unc-14, ncx-4, kin-1, madd-4,
clip-1, kin-29, F21D12.3, acy-2, daf-5, ccb-1, pde-4, gar-1, nlg-1, cmk-1, marc-5, avr-14, unc-79, aex-6, aex-3, plx-2, lgc-39, madd-2, unc-103, mnk-1, zfp-1, ist-1, gnrr-4, snt-4, tbc-16,
magi-1, mrp-1, unc-36, unc-41, scd-2, atgp-1, C18B12.4, C24A8.6, glr-5, unc-31, rgs-1, pdfr-1, kpc-1, unc-58, cpna-5, acr-19, ptl-1, odr-3, ckr-2, syd-1, glr-1, lgc-56, tpa-1, klu-2, tbc-18,
kin-36, olrn-1, twk-43, cfi-1, mml-1, snt-1, ubc-17, unc-13, pmk-2, egl-19, trp-2, dyn-1, sma-9, pde-3, klc-2, ida-1, ckk-1, unc-43, mef-2, unc-108, che-12, pde-1, egl-10, gpcp-1, nhr-6,
tbc-8, gpa-2, hif-1, gar-3, F54C9.7, zfh-2, fbxl-1, lgc-46, slo-1, trk-1, unc-53, sta-1, daf-3, cebp-1, tax-6, gpa-7, cho-1, egl-2, dep-1, rbf-1, sem-4, lin-14, qui-1, mak-2, sol-1,
acr-5, unc-51, zoo-1, glc-3, unc-9, dgk-1, twk-17, shn-1, unc-77, hlh-30, rpm-1, unc-64, mapk-15, daf-37, snt-3, cdka-1, ptp-3, lite-1, jph-1, lad-2, unc-16, aat-5, stn-1, dop-2, abts-3,
cab-1, nlp-14, gap-1, rei-2, flp-18, unc-49, gbb-1, pkc-1, egl-8, K09E9.4, sbt-1, lgc-50, M03C11.1, trp-1, camt-1, tom-1, kcnl-2, nhr-3, plc-1, rab-3, unc-73, nca-2, dop-5, dop-1, lin-59

Gene list: regulation of neuron death (GO:1901214)
